Curated Gene Ontology annotations of one organism
Evidence codes: EXP inferred from experiment; IDA direct assay

extracellular region (cellular component, GO:0005576)
- NPP1 (Necrosis-inducing protein NPP1): located in, EXP PMID:31571106

symbiont-mediated killing of host cell (biological process, GO:0001907)
- P15569 (Beta-elicitin cinnamomin): involved in, IDA PMID:2583277

Organism: Phytophthora cinnamomi
